PD231676
Homo sapiens, Probes & Drugs

Targets (5):
- AMPC: biochemical pActivity 5.2
- HSD17B10 (hydroxysteroid 17-beta dehydrogenase 10): biochemical pActivity 4.5
- KDM4E (lysine demethylase 4E): biochemical pActivity 4.4
- MAPT (microtubule associated protein tau): biochemical pActivity 4.45
- TSHR (thyroid stimulating hormone receptor): biochemical pActivity 6.1
